Organism: Caenorhabditis elegans
Source: WormEnrichr library GO Biological Process AutoRIF Predicted zscore
Set type: genes predicted for the term from their co-expression with genes already linked to it

Genes (200):
C29H12.6, H10E21.5, ida-1, mel-11, ddr-2, grk-1, Y50D7A.8, dgk-5, lim-4, lin-17, madd-2, cpna-5, T04C9.1, cab-1, Y17G9B.8, W03G11.4, vab-1, cam-1, cha-1, F07C6.4, rbf-1, ttx-1, unc-51, pag-3, ldb-1,
dyf-1, F28C1.3, ptp-1, ehs-1, unc-26, lad-2, kvs-2, nhr-20, daf-5, qui-1, arrd-4, ptp-3, mab-20, mapk-15, lst-6, H10D18.1, jac-1, sup-37, che-12, daf-3, scpl-3, ZK287.1, bbs-8, unc-73, jnk-1,
egl-30, hst-3.2, olrn-1, zfp-1, Y102A11A.9, K09F5.6, daf-19, sol-1, dip-2, K10C3.4, exp-2, gogo-1, unc-70, F53C3.5, F32D1.3, lgc-4, pkc-1, zoo-1, unc-2, apt-9, Y39G10AR.11, vab-3, rpi-2, pis-1, Y64G10A.7,
coel-1, mig-38, trk-1, ncam-1, tol-1, F26F12.3, bris-1, kcnl-3, aex-3, spc-1, ceh-31, nrx-1, F47G4.4, plx-1, unc-33, unc-11, rgs-1, frm-7, unc-79, tyra-3, cnt-2, dop-5, C14A11.2, trp-2, madd-4,
ast-1, nhl-2, syg-1, exc-7, fmil-1, vab-15, ckr-2, unc-14, cbp-1, M03C11.1, tbc-8, mnk-1, smp-1, gpb-1, csk-1, rin-1, lgc-39, F10E7.9, unc-53, ceh-6, R04E5.8, skn-1, F54C8.6, bug-1, syd-9,
unc-44, M02E1.1, hda-4, rig-1, miz-1, plc-1, F07A5.4, toe-4, R05G6.10, zfh-2, egl-27, T28B11.1, lin-59, C24A8.6, ret-1, F21C10.3, unc-3, sma-9, phkb-1, syd-1, rgs-6, efn-4, daf-4, Y43F8C.3, osm-1,
let-526, lat-1, F25F8.1, dlg-1, M01B12.4, unc-34, cfi-1, Y97E10AR.1, glc-3, F28E10.1, unc-10, Y73F8A.5, plx-2, unc-16, ten-1, gpa-7, B0198.3, cutl-26, ddr-1, vps-50, camt-1, fbxa-24, unc-40, gpr-158, sax-7,
aat-3, lin-28, mfsd-6, lrch-1, nhl-3, K05F1.6, snx-27, magi-1, set-16, gpcp-1, daf-1, nca-2, K02A6.3, Y54G2A.26, che-2, mcp-1, zag-1, pac-1, tub-2, pqn-41, cls-3, rpm-1, nhr-4, jip-1, nlr-1

Set: positive regulation of cell death (GO:0010942)
